resistance to chemicals: increased (acetic acid)
Saccharomyces cerevisiae S288C, Saccharomyces Genome Database phenotype annotations

Parent terms: is a resistance to chemicals: increased

Genes whose perturbation gives this phenotype (54):
- ADE4 (amidophosphoribosyltransferase): null, classical genetics, significantly more resistant to acetic acid than wt when grown for two days and then challenged with PMID:20421943
- ADY2 (Ady2p): null, classical genetics PMID:28606754
- AIF1 (Aif1p): null, classical genetics, growth improved relative to wt PMID:38467538
- ALD2 (aldehyde dehydrogenase (NAD(+)) ALD2): null, systematic mutation set PMID:23828602
- AQR1 (Aqr1p): overexpression, classical genetics PMID:11922628
- AZR1 (azole transporter): overexpression, classical genetics, reduced duration of acetic acid-induced latency (lag phase) at pH4.0 PMID:11113970; null, classical genetics, improved growth relative to wildtype, dependent upon aromatic amino acid prototrophy of strains, as  PMID:12869194
- BRE1 (E3 ubiquitin-protein ligase BRE1): null, classical genetics, increased viability, and by extension lifespan, relative to wt cells on plates containing acetic aci PMID:37796660
- CAR1 (arginase): overexpression, classical genetics, increased tolerance to acetic acid in the industrial yeast strain 4126; similar results in S288C PMID:38882181
- CKA2 (casein kinase 2 catalytic subunit CKA2): null, systematic mutation set PMID:23828602
- DSE1 (Dse1p): overexpression, classical genetics, increased viability, and by extension lifespan, relative to wt cells on plates containing acetic aci PMID:37796660
- DSE2 (Dse2p): overexpression, classical genetics, increased viability, and by extension lifespan, relative to wt cells on plates containing acetic aci PMID:37796660
- EDE1 (Ede1p): null, systematic mutation set PMID:23828602
- EFM4 (Efm4p): null, systematic mutation set PMID:23828602
- FTH1 (Fth1p): null, systematic mutation set PMID:23828602
- FUI1 (uridine permease): null, systematic mutation set PMID:23828602
- GAL3 (transcriptional regulator GAL3): null, systematic mutation set PMID:23828602
- GLC7 (type 1 serine/threonine-protein phosphatase catalytic subunit GLC7): overexpression, classical genetics PMID:21919885
- HAA1 (Haa1p): gain of function, classical genetics PMID:28068993
- INP51 (phosphoinositide 5-phosphatase INP51): null, classical genetics, glycerol-containing media (2%), increased resistance to apoptosis inducer acetic acid PMID:31273644; null, classical genetics, oleate-containing media (0.1%), old null cells display increased growth relative to wt in the presence of apoptosis inducer acetic a PMID:31273644
- ISC1 (inositol phosphosphingolipid phospholipase): null, classical genetics PMID:23226203; null, classical genetics, cell survival after 180 min exposure to acetic acid greater in mutant PMID:29496584
- JJJ1 (Jjj1p): null, classical genetics PMID:27067354
- LAG1 (sphingosine N-acyltransferase LAG1): null, classical genetics PMID:23226203
- LCB1 (serine C-palmitoyltransferase LCB1): repressible, classical genetics PMID:22319457
- LEU2 (3-isopropylmalate dehydrogenase): overexpression, classical genetics PMID:21919885
- LRG1 (GTPase-activating protein LRG1): null, systematic mutation set PMID:23828602
- MED1 (Med1p): null, systematic mutation set PMID:23828602
- MEK1 (serine/threonine protein kinase MEK1): null, systematic mutation set PMID:23828602
- MOH1 (Moh1p): null, classical genetics, better survival than wt in the presence of acetic acid, a weak organic acid PMID:42404825
- MVB12 (ubiquitin-binding ESCRT-I subunit protein MVB12): null, systematic mutation set PMID:23828602
- NAP1 (histone chaperone NAP1): null, classical genetics, growth advantage relative to wildtype on media containing acetic acid PMID:21463458
- PEX11 (Pex11p): null, classical genetics, glycerol-containing media (2%), increased resistance to apoptosis inducer acetic acid PMID:31273644
- PMA1 (H(+)-exporting P2-type ATPase PMA1): overexpression, classical genetics, similar results obtained using the W303 background PMID:27730338
- PPH21 (phosphoprotein phosphatase 2A catalytic subunit PPH21): null, systematic mutation set PMID:23828602
- PRK1 (serine/threonine protein kinase PRK1): null, systematic mutation set PMID:23828602
- RCK1 (putative serine/threonine protein kinase RCK1): overexpression, classical genetics PMID:30615911
- RPH1 (Rph1p): null, classical genetics, increased viability, and by extension lifespan, relative to wt cells on plates containing acetic aci PMID:37796660
- RTS1 (protein phosphatase 2A regulatory subunit RTS1): null, systematic mutation set PMID:23828602
- SCH9 (serine/threonine protein kinase SCH9): repressible, classical genetics PMID:22319457; null, classical genetics, cell survival after 180 min exposure to acetic acid greater in mutant PMID:29496584
- SCW11 (putative glucan endo-1,3-beta-D-glucosidase): overexpression, classical genetics, increased viability, and by extension lifespan, relative to wt cells on plates containing acetic aci PMID:37796660
- SHH4 (protein SHH4): null, systematic mutation set PMID:23828602
- SIP5 (Sip5p): null, systematic mutation set PMID:23828602
- SIR2 (NAD-dependent histone deacetylase SIR2): null, classical genetics, increased resistance to acetic acid at pH 4 PMID:23159490; reduction of function, classical genetics PMID:31153040
- SNF4 (AMP-activated serine/threonine-protein kinase regulatory subunit SNF4): reduction of function, classical genetics PMID:35311587
- STP1 (Stp1p): null, systematic mutation set PMID:23828602
- SUN4 (putative glucosidase SUN4): overexpression, classical genetics, increased viability, and by extension lifespan, relative to wt cells on plates containing acetic aci PMID:37796660
- TIM18 (Tim18p): null, classical genetics PMID:17922641
- TOR1 (phosphatidylinositol kinase-related protein kinase TOR1): null, systematic mutation set PMID:23828602
- UBP2 (ubiquitin-specific protease UBP2): null, systematic mutation set PMID:23828602
- VAM7 (Vam7p): null, systematic mutation set PMID:23828602
- VPS75 (Vps75p): null, classical genetics, growth advantage relative to wildtype on media containing acetic acid PMID:21463458
- YAP5 (Yap5p): null, classical genetics, growth improved relative to wt PMID:38467538
- YNL179C: null, systematic mutation set PMID:23828602
- YOR024W: null, systematic mutation set PMID:23828602
- ZNF1 (DNA-binding domain containing protein): overexpression, classical genetics, increased growth relative to wt in liquid media containing 60 mM acetic acid PMID:38708451
